Phenotype: secondary tracheal branch
Species: Drosophila melanogaster
Database: FlyBase phenotype annotations (phenotypic class, or the anatomical structure affected)
Description: Trachea formed by a single tracheolar cell folded back on itself and making an auto-cellular junction to form a tube. Secondary trachea first begin to form in the embryo during stage 13.
Identifier: FBbt:00007471
Synonyms: secondary branch; secondary trachea
Parent terms: is a pupal tracheal section; is a tracheal branch; part of tracheolar cell
Child terms with annotated genes: embryonic/larval lateral group tracheal branch (3)

Genes whose perturbation gives this phenotype (1):
- Tango1 (Transport and Golgi organization 1): Tango1<2L3443> (somatic clone) PMID:29138315

Further genes annotated to more specific terms (3):
- bnl (branchless)
- crp (cropped)
- pio (piopio)
